microRNA set: CCUCGCC
Species: Homo sapiens
Database: miEAA, miRBase Seed family mature

microRNAs (1):
hsa-miR-10401-3p
